positive regulation of long-term synaptic potentiation
Bos taurus, Gene Ontology annotations

Any process that activates or increases the frequency, rate or extent of long-term synaptic potentiation.

Identifier: GO:1900273
Synonyms: up regulation of long-term synaptic potentiation; up-regulation of long-term synaptic potentiation; upregulation of long-term synaptic potentiation
Parent terms: is a positive regulation of synaptic transmission; is a regulation of long-term synaptic potentiation
Regulates: positively regulates long-term synaptic potentiation
Aspect: biological process
Evidence codes: IEA electronic annotation; ISS sequence or structural similarity

Genes annotated directly (1):
- ADCY1 (adenylate cyclase 1): involved in, ISS; IEA

Genes annotated directly: involved in, IEA (5):
LGMN AKAP5 RELN MME EPHB2
